Organism: Xenopus tropicalis
Source: Alliance of Genome Resources disease annotations
Evidence codes: IEA electronic annotation

Associated genes (1):
- gorab (golgin, RAB6-interacting): implicated via orthology, IEA based on GORAB (Hsa)

Disease: geroderma osteodysplasticum
A syndrome characterized by lax and wrinkled skin, progeroid features, hip dislocation, joint laxity, severe short stature/dwarfism, severe osteoporosis, vertebral abnormalities and spontaneous fractures, and developmental delay and mild intellectual deficit that has material basis in homozygous or compound heterozygous mutation in GORAB on 1q24.2.
Identifier: DOID:0111266
Synonyms: geroderma osteodysplastica; geroderma osteodysplastica hereditaria; gerodermia osteodysplastica; GO; GORAB-RELATED CONDITION; Walt Disney dwarfism
Parent terms: is a autosomal recessive disease; is a bone disease; is a syndrome; is a Genetic Skin Diseases; is a Dwarfism
